# actomyosin contractile ring absent

Organism: Schizosaccharomyces pombe
Source: PomBase single-locus phenotype annotations

A physical cellular phenotype observed in the vegetative growth phase of the life cycle in which the actomyosin contractile ring is absent from the cell.

Genes whose perturbation gives this phenotype (10):
- cdc15 (F-BAR domain protein Cdc15): cdc15-287 (amino_acid_mutation, Not assayed or wild type, microscopy) PMID:8834798
- plo1 (Polo kinase Plo1): plo1delta (deletion, microscopy) PMID:7744248
- rng3 (UCS-domain protein Rng3): rng3-65 (amino_acid_mutation, Not assayed or wild type, microscopy) PMID:9649519
- arp3 (ARP2/3 actin-organizing complex actin-related protein subunit Arp3): arp3-c1 (amino_acid_mutation, Not assayed or wild type, microscopy) PMID:12214236
- cdc4 (myosin II light chain cdc4): cdc4-377 (unknown, Not assayed or wild type, microscopy) PMID:8834798
- cdc3 (profilin): cdc3-313 (unknown, Not assayed or wild type, microscopy) PMID:12214236; cdc3-124 (amino_acid_mutation, Not assayed or wild type, microscopy) PMID:8978670
- rng2 (IQ motif containing GTPase activating protein): rng2delta (deletion, microscopy) PMID:9635188; rng2delta (deletion, microscopy) PMID:19713940; rng2-N(1-803) (partial_amino_acid_deletion, Not assayed or wild type, microscopy) PMID:19713940; 6 more
- fim1 (fimbrin): fim1+ (wild_type, Overexpression, microscopy) PMID:19713940
- cdc12 (cytokinetic formin Cdc12): cdc12-299 (amino_acid_deletion_and_mutation, Not assayed or wild type, microscopy) PMID:8834798; cdc12-112 (amino_acid_mutation, Not assayed or wild type, microscopy) PMID:12214236; cdc12(FH1FH2-2) (partial_amino_acid_deletion, Overexpression, cell growth assay) PMID:12796476
- twf1 (twinfilin): twf1delta (deletion, microscopy) PMID:15743909

Identifier: FYPO:0001008
Synonyms: actomyosin contractile ring absent during vegetative growth; actomyosin contractile ring absent from cell; contractile ring absent; cytokinetic contractile ring absent
Parent terms: is a abnormal subcellular component during vegetative growth
Child terms with annotated genes: medial F-actin spot present (1)
